Organism: Xenopus tropicalis
Source: Gene Ontology annotations
Aspect: cellular component
Further genes annotated only to more specific terms: 8549
Evidence codes: IBA biological aspect of ancestor; ISS sequence or structural similarity

Genes annotated directly (1):
- nat8l (N-acetyltransferase 8 like): located in, ISS

Genes annotated directly: is active in, IBA (126):
abca1, abca10, abca12, abca2, abca3, abca4, abca8, adap1, adap1l, adap2, als2, ambra1, ap1s1, ap1s2, ap1s3, ap3s1, ap3s2, ap4s1, atp2b1, atp2b2, atp2b3, atraidl, cyb5a, cyb5b, cyp2a13l,
cyp2a6.2, cyp2a6.3, cyp2a6.4, cyp2a6.5, cyp2a6.6, cyp2a6.7, cyp2a6.8, cyp2ac1, cyp2b6, cyp2c19, cyp2c37, cyp2c8, cyp2c8.2, cyp2c8l, cyp2d6, cyp2e1.2, cyp2f1, cyp2f1.2, cyp2f1l, cyp2g1, cyp2j2, cyp2j6, cyp2j6l, cyp2k1.3, cyp2k1.7,
cyp2k1.8, cyp2k4, cyp2k4.4, cyp2k6.2, cyp2k6.3, cyp2r1, cyp2u1, cyp2w1, cyp2w1l, cyp7a1, dab1, dab2, dennd1c, dnajc5, dnajc6, fig4, fndc3a, gak, hsd11b1, hsd11b1l, hsd11b1l.2, LOC100036663, LOC100145285, LOC100145323, LOC100488346,
LOC100490622, LOC100490986, LOC100491603, LOC100491773, LOC100492165, LOC100494106, LOC100494435, LOC100494741, LOC100494900, LOC100495200, LOC100495359, LOC100497808, LOC100497899, LOC101731511, LOC101732279, LOC105945483, LOC105947503, LOC116406634, LOC116406635, LOC116406636, LOC116407817, LOC116411049, MGC108322, MGC69353, MGC69416,
pdxdc1, ppib, ppic, ppie, ppih, rab11fip1, rabep1, ric3, rubcnl, rufy1, slc35f6, slc49a4, snx19, sphk1, sphk2, syndig1, tmem208, tmem91, XB5761350, XB5769266, XB5798854, XB5848842, XB5880541, XB5919979, znrf1,
znrf2

GO term: intracellular membrane-bounded organelle
Organized structure of distinctive morphology and function, bounded by a single or double lipid bilayer membrane and occurring within the cell. Includes the nucleus, mitochondria, plastids, vacuoles, and vesicles. Excludes the plasma membrane.
Identifier: GO:0043231
Synonyms: intracellular membrane-enclosed organelle
Parent terms: is a membrane-bounded organelle; is a intracellular organelle
Child terms with annotated genes: nucleus (5179); mitochondrion (1109); vacuole (378); endoplasmic reticulum (1077); endoplasmic reticulum-Golgi intermediate compartment (48); Golgi apparatus (866); cis-Golgi network (13); microbody (112); intracellular vesicle (1010); migrasome (1); omegasome (1)
